# MP:0004875 increased mean systemic arterial blood pressure

Organism: Mus musculus
Source: Enrichr library MGI Mammalian Phenotype 2017
Set type: genes associated with a phenotype

Genes (34):
Ptgs1 Wnk1 Dll1 Lepr Ddah1 Edn1 Nedd4l Ptger1 Apex1 P2rx4 Nr3c1 Cd47 Eln Kcnj11 Smtn Kcnk6 Calca Gper1 Npr1 Agtrap Ctsa Vav2 Adora2b Gcm1 Cd44
Prkg1 Thbs1 Kcnn4 Gdnf Drd2 Agtr2 Ednrb Vav3 Nos2
